ZSCAN10 (zinc finger and SCAN domain containing 10)
Homo sapiens, ChEA3 tissue library, liver

Content: genes co-expressed with the factor in samples of this tissue

Co-expressed genes (300):
CRB2, HOXB1, ACTC1, PCDH8, TMEM88, SALL3, MSGN1, IGLON5, HAPLN1, HAND1, PLPPR3, VRTN, DNM1P50, PODXL, PTPN5, DNAH2, PTCH1, CD24P4, PRDM6, GPR20, PSKH2, TBXT, RPL7P1, TYRP1, ZIC3,
GDF3, CFC1, EFNB3, LIN28A, ANKRD63, TMEFF1, DNMT3B, KCNQ2, IGDCC3, PROK1, PMEL, SLC7A3, SELENOV, APELA, WFIKKN1, SLC4A8, SLC39A2, FOXI3, NCAN, CACNG7, ALOX15, FSCN1, LRRN2, TOP3A, PJA1,
MYH10, FZD8, TMEM235, NAALAD2, FBN3, MSX2, RSPO2, CILP2, APLNR, TBX20, SPTBN2, NID2, PTBP1, CERS1, CTD-2224J9.8, COLEC12, CTD-2135J3.4, COL26A1, RP11-810H18.1, LLGL1, JPH3, CBX2, CTB-167G5.7, SMARCA4, SMAD9,
RP11-887P2.3, BAMBI, CCDC136, RAD51L3-RFFL, CPZ, CCKBR, DRD2, VANGL2, PPP2R1A, CCL7, FIGNL2, TUB, FGFR1, KCNN1, CCDC184, RP11-747H12.4, SPINK6, DPY19L2P3, CCDC183, PHGDH, BRSK1, FAM171A2, NMRK2, CDKN1C, CYB5D1,
NLRP2, DOK4, MYL7, RABL6, ELOBP3, HCN4, ZNF423, RADIL, MCRIP2P1, TPM3P9, TAS2R5, EFNB1, SPINDOC, TRIM71, NELFA, KIF7, SALL4, PIAS4, TYRO3, HOXC8, CPA1, MAGEB17, TNNT1, USP11, SERPINB9,
FOXH1, RP11-1348G14.6, ARL5AP3, RPL35AP32, PPP2R3B, RP11-415I12.2, OR4A49P, RP13-565O16.2, MYCN, BTBD17, DCAF12L2, HNRNPA0, ZNF765, BRD3, SLC16A3, RP11-91P24.3, TET1, TMEM190, SOX12, KMT5C, ZBTB12, SLC2A7, PHF24, PTPRS, COL23A1,
RP5-1022E24.6, RNFT2, TRAF2, ZFP42, NPY, RP11-325P15.2, ARHGAP39, RP11-812D23.1, FBLN1, OR7E117P, PITX2, RP1-27O5.3, SYTL5, CDK16, NONO, GPR148, GRIN2D, HROB, FGD1, LINC02210, SLC3A2, COL18A1, SDK1, KCNJ12, SLC7A8,
EID2B, MYOZ3, MKS1, NKX2-3, RP11-119H12.5, TMEM200B, RCOR2, RCE1, CYP4F27P, SLC7A5P2, MEX3A, GAL3ST3, RP11-404F10.6, PHF21B, RP11-490H24.5, FREM1, SSC4D, FAR2P3, RP11-69I13.1, MAML1, MYBL2, ARL4AP2, RRP1B, AC129492.1, DLK1,
RPS15AP32, CELSR3, PLAGL1, FAM218A, PRAC2, NDRG4, KHSRP, ATOH1, ACTB, ADGRL1, AC068134.10, FBXL19, NUDT11, RP11-536C10.14, RP4-799G3.1, COX7A2P2, NLGN3, CRACD, ADAMTS7, TCOF1, POLR2A, SPRR2E, RP11-25D10.2, PRRC2B, LRP4,
ANKRD36P1, BEND5, KIF3C, GATAD2A, CPSF1, RPL36P1, TRIM6, RP11-834C11.12, CCDC174, DIRC1, CPAMD8, EPHA6, ZNF813, OPRL1, LRFN1, LMNB2, TRIM28, KCNG1, RP11-235E17.2, RP11-411B10.8, SBK1, WFDC10B, RP11-599J14.2, ZIC2, CIB4,
NXPH2, TGFBR3, LRRC71, IGF2BP1, RRP1, CPSF4L, MEX3D, HIC2, XKR5, FOXK1, EVX1, RP11-678L1.1, SVEP1, HCFC1, PITX1, PSMC3IP, MED12, RSPO3, TREX2, ABL1, RP11-318K12.3, FAM161A, NPM1P18, CACNG8, OR7E87P,
NLGN2, SERPINE2, C1orf52, MEIS3, ITM2C, KLF2P1, LARP1, MACROH2A2, RP11-168P6.2, L3MBTL1, BRPF1, RP11-231C18.3, ELAVL1, CCDC102A, AC004062.2, RP11-371A22.1, RP9, BRD4, RP11-471L13.3, AC074367.1, BICD1, FKBP7, NSMCE3, CTC-398G3.6, TMEM11
